# protein tyrosine kinase inhibitor activity

Organism: Drosophila melanogaster
Source: Gene Ontology annotations
Aspect: molecular function
Evidence codes: IGI genetic interaction; ISS sequence or structural similarity

Stops, prevents or reduces the activity of a protein tyrosine kinase.

Genes annotated directly (2):
- CG8060 (uncharacterized protein): enables, ISS
- pcs (parcas): enables, IGI with Btk PMID:16987509

Identifier: GO:0030292
Parent terms: is a protein kinase inhibitor activity
